# p53 binding

Organism: Macaca mulatta
Source: Gene Ontology annotations
Aspect: molecular function
Evidence codes: IBA biological aspect of ancestor; IEA electronic annotation

Binding to one of the p53 family of proteins.

Genes annotated directly (3):
- PPP1R13B (protein phosphatase 1 regulatory subunit 13B): enables, IEA; IBA
- TAF3 (TATA-box binding protein associated factor 3): enables, IBA; IEA
- TP53BP2 (tumor protein p53 binding protein 2): enables, IEA; IBA

Genes annotated directly: enables, IEA (59):
- ANKRD1 (ankyrin repeat domain 1)
- AXIN1 (axin 1)
- BCL2L12 (BCL2 like 12)
- BLM (BLM RecQ like helicase)
- BRCA1 (BRCA1 DNA repair associated)
- BRD7 (bromodomain containing 7)
- CDK5 (cyclin dependent kinase 5)
- CDKN2AIP (CDKN2A interacting protein)
- CHD8 (chromodomain helicase DNA binding protein 8)
- CREBBP (CREB binding protein)
- DAZAP2 (DAZ associated protein 2)
- DUSP26 (dual specificity phosphatase 26)
- EHMT1 (euchromatic histone lysine methyltransferase 1)
- EHMT2 (euchromatic histone lysine methyltransferase 2)
- EP300 (E1A binding protein p300)
- GATA1 (GATA binding protein 1)
- GSK3B (glycogen synthase kinase 3 beta)
- HIF1A (hypoxia inducible factor 1 subunit alpha)
- HTT (huntingtin)
- KDM1A (lysine demethylase 1A)
- KDM8 (lysine demethylase 8)
- MAPKAPK5 (MAPK activated protein kinase 5)
- MDM2 (MDM2 proto-oncogene)
- MSX1 (msh homeobox 1)
- MUL1 (mitochondrial E3 ubiquitin protein ligase 1)
- NOP53 (NOP53 ribosome biogenesis factor)
- NTRK3 (neurotrophic receptor tyrosine kinase 3)
- NUAK1 (NUAK family kinase 1)
- PLK3 (polo like kinase 3)
- POU4F2 (POU class 4 homeobox 2)
- PPP1R13L (protein phosphatase 1 regulatory subunit 13 like)
- PRMT5 (protein arginine methyltransferase 5)
- PSME3 (proteasome activator subunit 3)
- PTTG1IP (PTTG1 interacting protein)
- RAD51D (RAD51 paralog D)
- RCHY1 (ring finger and CHY zinc finger domain containing 1)
- RFWD3 (ring finger and WD repeat domain 3)
- RNF125 (ring finger protein 125)
- RNF20 (ring finger protein 20)
- RNF34 (ring finger protein 34)
- SETD7 (SET domain containing 7, histone lysine methyltransferase)
- SIRT1 (sirtuin 1)
- SMARCA4 (SWI/SNF related, matrix associated, actin dependent regulator of chromatin, subfamily a, member 4)
- SMARCB1 (SWI/SNF related, matrix associated, actin dependent regulator of chromatin, subfamily b, member 1)
- SMYD2 (SET and MYND domain containing 2)
- STK11 (serine/threonine kinase 11)
- TAF1 (TATA-box binding protein associated factor 1)
- TEP1 (telomerase associated protein 1)
- TP53 (tumor protein p53)
- TP53BP1 (tumor protein p53 binding protein 1)
- TP53RK (TP53 regulating kinase)
- TP63 (tumor protein p63)
- TP73 (tumor protein p73)
- TRIAP1 (TP53 regulated inhibitor of apoptosis 1)
- TRIM24 (tripartite motif containing 24)
- TRIM29 (tripartite motif containing 29)
- USP10 (ubiquitin specific peptidase 10)
- USP7 (ubiquitin specific peptidase 7)
- ZNF385A (zinc finger protein 385A)

Identifier: GO:0002039
Parent terms: is a protein binding
